Disease: Common Migraine
Species: Homo sapiens
Database: DisGeNET, curated associations
UMLS: C0338480
Class: Disease or Syndrome

Associated genes (7):
- ASTN2 (astrotactin 2): score 0.41; CTD; 1 papers
- LRP1 (LDL receptor related protein 1): score 0.40; CTD; 1 papers
- TRPM8 (transient receptor potential cation channel subfamily M member 8): score 0.40; CTD; 1 papers
- PHACTR1 (phosphatase and actin regulator 1): score 0.40; CTD; 1 papers
- MEF2D (myocyte enhancer factor 2D): score 0.33; CTD; 1 papers
- CALCA (calcitonin related polypeptide alpha): score 0.32; CTD; 2 papers
- TAC1 (tachykinin precursor 1): score 0.30; CTD; 1 papers
